# PMC9310594-HIS-80-847-s002.docx-1-FOXO1 FOXO1

Organism: Homo sapiens
Source: Enrichr library Rummagene transcription factors
Set type: gene sets mined from supplementary tables of open-access papers
Resource: https://rummagene.com/

Genes (37):
H3-5 KIT KRAS H3C13 IDH2 GNA11 KLF2 ID3 JAK3 RB1 MAP3K1 IRF4 MCL1 BORCS8-MEF2B JAK1 H3C15 MDM4 HRAS MDM2 MEF2B KMT2C JAK2 GATA3 GNAQ H3-3A
IGF1R KMT2D MAP2K4 KMT2A H3C14 MAP2K1 GNAS GATA1 IKZF1 KDR IDH1 MET

Study: PMC9310594
